# bis(3,4-dimethoxyphenyl)methanone

Organism: Homo sapiens
Source: Probes & Drugs

Targets (6):
- CA2 (carbonic anhydrase 2): biochemical pActivity 4.32
- CYP1A2 (cytochrome P450 family 1 subfamily A member 2): biochemical pActivity 5.1
- CYP2C19 (cytochrome P450 family 2 subfamily C member 19): biochemical pActivity 5.55
- CYP2C9 (cytochrome P450 family 2 subfamily C member 9): biochemical pActivity 4.95
- CYP3A4 (cytochrome P450 family 3 subfamily A member 4): biochemical pActivity 4.8
- TSHR (thyroid stimulating hormone receptor): biochemical pActivity 4.7
